# neutral amino acid transport

Organism: Homo sapiens
Source: Gene Ontology annotations
Aspect: biological process
Evidence codes: IBA biological aspect of ancestor; IDA direct assay; IEA electronic annotation; IMP mutant phenotype; ISS sequence or structural similarity; NAS non-traceable author statement; TAS traceable author statement

The directed movement of neutral amino acids, amino acids with no net charge, into, out of or within a cell, or between cells, by means of some agent such as a transporter or pore.

Genes annotated directly (15):
- SLC7A5 (solute carrier family 7 member 5): involved in, IDA PMID:11847106; ISS; IBA; IEA
- SLC43A1 (solute carrier family 43 member 1): involved in, IDA PMID:12930836; IBA; IEA
- SLC7A9 (solute carrier family 7 member 9): involved in, IMP PMID:16609684
- SLC6A19 (solute carrier family 6 member 19): involved in, IBA
- SLC38A2 (solute carrier family 38 member 2): involved in, IDA PMID:10930503; IEA
- SLC6A17 (solute carrier family 6 member 17): involved in, ISS; IEA
- SLC7A8 (solute carrier family 7 member 8): involved in, IDA PMID:11847106; ISS; IBA; IEA
- SLC7A6 (solute carrier family 7 member 6): involved in, IDA PMID:10903140
- SLC38A1 (solute carrier family 38 member 1): involved in, NAS PMID:10891391; ISS; IEA
- SLC1A5 (solute carrier family 1 member 5): involved in, TAS PMID:10051606; IDA PMID:23756778; IEA
- SLC43A2 (solute carrier family 43 member 2): involved in, IBA
- SLC6A15 (solute carrier family 6 member 15): involved in, IDA PMID:16226721; IEA
- SLC38A5 (solute carrier family 38 member 5): involved in, IDA PMID:11243884
- SLC38A4 (solute carrier family 38 member 4): involved in, IDA PMID:11342143; IDA PMID:11414754; IDA PMID:19015196; IDA PMID:33928121; 1 more
- SLC7A10 (solute carrier family 7 member 10): involved in, IDA PMID:10863037; IEA

Genes annotated directly: involved in, IEA (7):
- SLC1A2 (solute carrier family 1 member 2)
- SLC1A3 (solute carrier family 1 member 3)
- SLC1A6 (solute carrier family 1 member 6)
- SLC1A7 (solute carrier family 1 member 7)
- SLC25A12 (solute carrier family 25 member 12)
- SLC25A13 (solute carrier family 25 member 13)
- SLC36A1 (solute carrier family 36 member 1)

Complexes and other annotated entities (6):
- SLC7A7 (solute carrier family 7 member 7)
- LAT1-4F2 heteromeric amino acid transporter complex: involved in, IEA
- Y+LAT2-4F2 heteromeric amino acid transporter complex: involved in, IEA
- B(0)AT1-ACE2 heteromeric amino acid transporter complex: involved in, IEA
- LAT2-4F2 heteromeric amino acid transporter complex: involved in, IEA
- ASC1-4F2 heteromeric amino acid transporter complex: involved in, IEA

Further genes annotated to more specific terms (29):
- SLC6A14 (solute carrier family 6 member 14)
- LLGL2 (LLGL scribble cell polarity complex component 2)
- SLC1A1 (solute carrier family 1 member 1)
- SLC6A5 (solute carrier family 6 member 5)
- SLC6A20 (solute carrier family 6 member 20)
- SFXN3 (sideroflexin 3)
- SLC38A6 (solute carrier family 38 member 6)
- SLC36A2 (solute carrier family 36 member 2)
- SLC3A2 (solute carrier family 3 member 2)
- SLC1A4 (solute carrier family 1 member 4)
- SLC32A1 (solute carrier family 32 member 1)
- SFXN1 (sideroflexin 1)
- SLC3A1 (solute carrier family 3 member 1)
- SLC6A7 (solute carrier family 6 member 7)
- SLC6A6 (solute carrier family 6 member 6)
- SLC38A9 (solute carrier family 38 member 9)
- SLC38A7 (solute carrier family 38 member 7)
- SLC6A9 (solute carrier family 6 member 9)
- SLC7A13 (solute carrier family 7 member 13)
- SLC25A38 (solute carrier family 25 member 38)
- SLC7A4 (solute carrier family 7 member 4)
- SFXN2 (sideroflexin 2)
- SLC7A7 (solute carrier family 7 member 7)
- SLC36A3 (solute carrier family 36 member 3)
- MFSD12 (major facilitator superfamily domain containing 12)
- SLC36A4 (solute carrier family 36 member 4)
- SLC38A3 (solute carrier family 38 member 3)
- SLC7A11 (solute carrier family 7 member 11)
- CTNS (cystinosin, lysosomal cystine transporter)

Identifier: GO:0015804
Parent terms: is a amino acid transport
Child terms with annotated genes: beta-alanine transport (3); asparagine transport (8); L-glutamine transport (8); L-cystine transport (6); glycine transport (18); isoleucine transport (5); L-leucine transport (11); proline transport (9); threonine transport (1); valine transport (4); alanine transport (20); serine transport (8); L-cysteine transport (3)
